Organism: Rattus norvegicus
Source: Gene Ontology annotations
Aspect: biological process
Evidence codes: ISO sequence orthology; ISS sequence or structural similarity

Genes annotated directly (2):
- Shh (sonic hedgehog signaling molecule): involved in, ISS; ISO
- Wnt8a (Wnt family member 8A): acts upstream of or within, ISO

GO term: polarity specification of anterior/posterior axis
Any process resulting in the establishment of polarity along the anterior/posterior axis.
Identifier: GO:0009949
Parent terms: is a specification of axis polarity; part of anterior/posterior axis specification
